Set: Nostrin
Organism: Homo sapiens
Source: Harmonizome dataset InterPro Predicted Protein Domain Annotations
Set type: protein domain
Association: protein-protein domain associations by sequence similarity to domain signatures
Measurement: association by computational motif search
nitric oxide synthase trafficking. Nitric oxide (NO) is a potent mediator in biologic processes such as neurotransmission, inflammatory response, and vascular homeostasis. NOSTRIN binds the enzyme responsible for NO production, endothelial NO synthase (ENOS; MIM 163729), and triggers the translocation of ENOS from the plasma membrane to vesicle-like subcellular structures, thereby attenuating ENOS-dependent NO production.[supplied by OMIM, Apr 2004] (NCBI Entrez Gene Database, 115677)
Link: https://www.ebi.ac.uk/interpro/entry/IPR028535

Genes (1):
NOSTRIN
